Organism: Homo sapiens
Source: Harmonizome
Disease-gene interactions from manually curated literature

ZNF365 (NEPHROLITHIASIS, URIC ACID, SUSCEPTIBILITY TO)
NPHP3 (RENAL-HEPATIC-PANCREATIC DYSPLASIA 1)
TNF, NOS2, ICAM1, CD36, PFBI (PLASMODIUM FALCIPARUM BLOOD INFECTION LEVEL)
NLRC4 (Macrophage Activation Syndrome)
CDC73 (Parathyroid Neoplasms)
NSDHL (Congenital Hemidysplasia with Ichthyosiform Erythroderma and Limb Defects)
IL2, CSF2 (Neoplasm, Residual)
MAT1A (Methionine Adenosyltransferase Deficiency; Hypermethioninemia due to methionine adenosyltransferase deficiency is a very rare metabolic disorder resulting in isolated hepatic hypermethioninemia that is usually benign due to partial inactivation of enzyme activity. Rarely patients have been found to have an odd odor or neurological disorders such as brain demyelination. (Orphanet Rare Disease Ontology, Orphanet_168598))
SPG29 (Spastic paraplegia 29, autosomal dominant)
ATL1 (Spastic paraplegia 3, autosomal dominant)
AGSPX (Angioma serpiginosum, X-linked)
PHOX2A (Fibrosis Of Extraocular Muscles, Congenital, 2)
DFNB51 (Deafness, autosomal recessive 51)
PNPLA2 (Neutral Lipid Storage Disease with Myopathy)
BRIP1 (Fanconi Anemia, Complementation Group J)
PRNP (Huntington Disease-Like 1)
TRH (Coma, Post-Head Injury)
USH2A (Usher syndrome, type 2A)
F2 (PROTHROMBIN DEFICIENCY, CONGENITAL)
SLC16A1 (Hyperinsulinemic hypoglycemia, familial, 7)
NHEJ1 (Severe Combined Immunodeficiency with Microcephaly, Growth Retardation, and Sensitivity to Ionizing Radiation)
BRCA2 (Fanconi Anemia, Complementation Group D1)
HYCC1, NDUFA13 (Thyroid cancer, Hurthle cell)
NDRG1 (Neuropathy, hereditary motor and sensory, LOM type)
SST (Esophageal and Gastric Varices)
ALS3 (Amyotrophic Lateral Sclerosis 3; A type of ALS with loci associated with the disease located_in chromosome 18. (Human Disease Ontology, DOID_0060195))
ATIC (AICAR TRANSFORMYLASE/IMP CYCLOHYDROLASE DEFICIENCY)
SLC2A1 (De Vivo disease)
HMNJ (Spinal muscular atrophy, Jerash type)
ATFB1, GJA5 (Atrial fibrillation, familial 1)

Collection: CTD Gene-Disease Associations
